Organism: Homo sapiens
Source: Harmonizome

PMC3082570__F1: BAD, FOS, MTOR, SRC, STAT3
  Simultaneous siRNA Targeting of Src and Downstream Signaling Molecules Inhibit Tumor Formation and Metastasis of a Human Model Breast Cancer Cell Line (Pathway Figure Optical Character Recognition, )
PMC2896848__F2: CYP11A1, CYP19A1, STAR, STS
  Alternate and peripheral androgen synthesis pathways (Pathway Figure Optical Character Recognition, )
PMC3250080__F1: GHR, IGF1, IGF1R, IRS1, RHEB
  CR-associated signaling and some of its key players (Pathway Figure Optical Character Recognition, )
PMC2174972__F7: LTB, TRADD, TRAF6
  The Viral Oncoprotein LMP1 Exploits TRADD for Signaling by Masking Its Apoptotic Activity (Pathway Figure Optical Character Recognition, )
PMC2963106__F2: BNIP3, EGFR, EPO, MAPKAPK2, MAPKAPK3, MTOR
  VHL in clear-cell renal cell carcinoma and its relation to targeted therapy (Pathway Figure Optical Character Recognition, )
PMC2889025__F2: ATM, ATR, E2F1, MDM2, MYC
  P53 stabilization (Pathway Figure Optical Character Recognition, )
PMC2990064__F4: BAX, BCL2, CDC25C
  Modeling Dose-response at Low Dose: A Systems Biology Approach for Ionization Radiation. (Pathway Figure Optical Character Recognition, )
PMC1890551__F1: DCT, OCA2, TYR, TYRP1
  Eumelanin synthesis pathway and gene duplications in vertebrates (Pathway Figure Optical Character Recognition, )
PMC3104927__F6: IRF3, RELA, TBK1, TLR3, TLR4
  RHIM-dependent signaling (Pathway Figure Optical Character Recognition, )
PMC3110895__F4: APC, BAX, FAS, TNF
  Modeled miRNA mediated pathways in the pathogenesis of lung fibrosis (Pathway Figure Optical Character Recognition, )
PMC2740793__F2: DBP, SMAD2, SMAD4
  TGFB signaling pathway (Pathway Figure Optical Character Recognition, )
PMC2885101__F2: BAD, IGF1, PDK1
  PI3K/Akt signaling pathway (Pathway Figure Optical Character Recognition, )
PMC3226036__F5: BID, DIABLO, FADD, FAS
  A schematic representation of the two classical apoptotic pathways in mammalian cells (Pathway Figure Optical Character Recognition, )
PMC167103__F4: ABI1, ABI2, ABI3
  Feed-forward regulation of ABA signaling mediated VP1 and ABI3 (Pathway Figure Optical Character Recognition, )
PMC3228973__F4: CCKAR, JAK2, SRC
  Proposed signal transduction pathways in nodose ganglia following receptor activation with leptin and cholecystokinin-8 (CCK-8) (Pathway Figure Optical Character Recognition, )
PMC2933845__F4: MAPKAPK2, MMP2, SMAD1, SMAD3
  Genistein inhibits critical pathways in cancer invasion (Pathway Figure Optical Character Recognition, )
PMC1796761__F1: BRCA2, EXO1, RAD51, RAD52
  Pathway of double-stranded break repair by homologous recombination and the factors involved (Pathway Figure Optical Character Recognition, )
PMC3064905__F3a: AR, THRA, THRB, TYR
  Genomic revelations of a mutualism: the pea aphid and its obligate bacterial symbiont (Pathway Figure Optical Character Recognition, )
PMC2712626__F1: FOXA2, FOXO1, IRS1, IRS2, TG
  The Double Life of Irs (Pathway Figure Optical Character Recognition, )
PMC3077082__F4: CD47, RAC1, TLR1, TLR2
  Microbial manipulation of receptor crosstalk in innate immunity (Pathway Figure Optical Character Recognition, )
PMC2679749__F3: E2F4, FOXO3, MTOR
  Control of autophagy (Pathway Figure Optical Character Recognition, )
PMC3224393__F1: CBL, EGF, EGFR, GRB2
  Reaction scheme for EGFR signal transduction pathway in H1299 cells (Pathway Figure Optical Character Recognition, )
PMC2276871__F1: AR, RARA, RXRA, RXRB
  Steroid receptor expression in postnatal day 5-10 developing prostates from oil-treated control rats (A) and neonatally estrogenized rats (B) (Pathway Figure Optical Character Recognition, )
PMC2801866__F3: CD36, CD47, FYN, SRC
  Thrombospondin-1 (TSP1) binds to two receptors on endothelial cells that inhibit NO signaling (Pathway Figure Optical Character Recognition, )
PMC2716793__F3: PERP, PLEC, POLE
  Spatial complexity and control of a bacterial cell cycle (Pathway Figure Optical Character Recognition, )
PMC3061277__F1: BAD, IGF1, IGF2, MTOR
  Simple schema of the IGF pathway and approaches to its inhibition (Pathway Figure Optical Character Recognition, )
PMC116060__F6: RAC1, RHOA, SRF
  Proposed signal transduction pathways involved in PKC-mediated SRE activation (Pathway Figure Optical Character Recognition, )
PMC2530034__F1: CDK7, CDK9, POLL
  Transcriptional regulation and the pathway of RNA polymerase II transcription (Pathway Figure Optical Character Recognition, )
PMC2743935__F5: REST, TRPM4, TRPM5
  Calcium signalling and cell-fate choice in B cells (Pathway Figure Optical Character Recognition, )
PMC1571066__F5: SMAD1, SMAD5, SMAD7
  Model of SMAD7 role in control of blood vessel calibre (see text for explanation) (Pathway Figure Optical Character Recognition, )

Collection: PFOCR Pathway Figure Associations 2023
